microRNA set: Wdr82
Species: Mus musculus
Database: miEAA, NPInter mature

microRNAs (3):
mmu-miR-343, mmu-miR-381-3p, mmu-miR-505-3p
